# Ctcfl (CCCTC-binding factor like) (part 2 of 4)

Organism: Mus musculus
Source: UniBind robust binding sites
Method: ChIP-seq peaks with a well-placed motif match, within 1000 bases of a transcription start site; from most of the collection's experiments

Genes with a site, most supported first, continued:
Rnf152, Gm17634, Zcchc2, Gm7160, Gm6651, Bcl2, Kdsr, Vps4b, Tsn, Inhbb, Gm27184, Tmem185b, Epb41l5, Ptpn4, Cfap221, Steap3, Insig2, Gm37174, Htr5b, Slc35f5, Lypd1, Mgat5, Ccnt2, 2900009J06Rik, Rab3gap1,
Ubxn4, Dars1, Cxcr4, Yod1, Mapkapk2, Dyrk3, Srgap2, Fam72a, Avpr1b, Slc41a1, Rab29, Nucks1, Slc45a3, Gm29103, Elk4, Cdk18, Gm29629, Mir135b, Klhdc8a, Tmcc2, Nfasc, Mdm4, Gm29257, Pik3c2b, Plekha6,
Etnk2, Optc, Btg2, Tmem183a, Adipor1, Klhl12, Gm37935, Kdm5b, Syt2, Gm26783, Ppp1r12b, Ptpn7, Ptprv, Arl8a, Elf3, Rnpep, Nav1, ENSMUSG00000054412, Csrp1, Phlda3, Kif21b, Gm15850, Gm26568, Camsap2, Ddx59,
9230116N13Rik, Zfp281, Platr23, Lhx9, Dennd1b, Gm37045, 4933436E23Rik, Zbtb41, Aspm, Glrx2, Rgs2, Ivns1abp, ENSMUSG00000100954, Swt1, Trmt1l, Rnf2, ENSMUSG00000103238, 1700025G04Rik, Tsen15, Arpc5, Rgl1, Smg7, Nmnat2, Lamc2, Gm38009,
ENSMUSG00000079138, Lamc1, Shcbp1l, Dhx9, Rgs8, Glul, Teddm2, Mir8114, Cacna1e, Gm9530, Ier5, Stx6, Xpr1, Acbd6, Cep350, ENSMUSG00000102833, Nphs2, Axdnd1, Soat1, Abl2, Ralgps2, ENSMUSG00000101905, ENSMUSG00000049881, Rasal2, Brinp2,
Cop1, Cacybp, 4933417C20Rik, Rabgap1l, Rc3h1, Cenpl, Dars2, Suco, Prrc2c, Gorab, Mettl18, Firrm, F5, Gm16548, Slc19a2, Gm32569, Sft2d2, Tiprl, Mpzl1, Mael, ENSMUSG00000091393, Tada1, ENSMUSG00000103400, Pogk, Fam78b,
Gm16701, Uck2, ENSMUSG00000102909, Tmco1, ENSMUSG00000088246, Aldh9a1, Mgst3, Uhmk1, 4930500M09Rik, Nos1ap, Olfml2b, ENSMUSG00000099119, B4galt3, Usp21, Pfdn2, Nit1, Usf1, F11r, Dcaf8, Pea15a, Igsf8, Dusp23, Grem2, Opn3, Chml,
Exo1, Pld5, Cep170, Sdccag8, ENSMUSG00000103367, Akt3, Gm26801, ENSMUSG00000102432, Adss2, Cox20, ENSMUSG00000086350, Kif26b, Tfb2m, Cnst, Sccpdh, Ahctf1, ENSMUSG00000073486, Cdc42bpa, Coq8a, Psen2, Gm31728, Itpkb, ENSMUSG00000055676, Stum, Parp1,
Lin9, Mixl1, H3f3a, H3f3aos, Sde2, Gm18036, Lefty1, Tmem63a, Nvl, Cnih4, Wdr26, Cnih3, Lbr, Enah, Degs1, Fbxo28, Capn2, Capn8, Susd4, Mia3, Dusp10, 1700056E22Rik, Hlx, Mark1, Rab3gap2,
Iars2, Gm37785, Bpnt1, Eprs1, ENSMUSG00000097261, Lyplal1, Tgfb2, Gm29491, Spata17, Gpatch2, Kctd3, Kcnk2, ENSMUSG00000104507, Ptpn14, ENSMUSG00000097925, Smyd2, Rps6kc1, Angel2, Flvcr1, ENSMUSG00000097845, Tatdn3, Nsl1, Batf3, Nenf, Ppp2r5a,
Nek2, Gm38037, Traf5, Gm26879, Gm10516, Gm37055, Rcor3, Hhat, A130010J15Rik, G0s2, Cr2, Ppp1r14c, Plekhg1, Zbtb2, Syne1, Fbxo5, Mtrf1l, Cnksr3, Lrp11, Pcmt1, Lats1, Katna1, Ginm1, B430219N15Rik, Ppil4,
Tab2, Sash1, Gm6150, Stxbp5, ENSMUSG00000112146, Shprh, Epm2a, Utrn, Stx11, Plagl1, Adat2, Pex3, Hivep2, Adgrg6, ENSMUSG00000111888, ENSMUSG00000019865, Vta1, Heca, Ifngr1, Bclaf1, ENSMUSG00000069713, Mtfr2, Ahi1, Gm26577, Gm33728,
E030030I06Rik, Tbpl1, LOC139637970, Tcf21, Eya4, Rps12, Gm23130, Stx7, Moxd1, Ccn2, Epb41l2, Gm9767, Tmem200a, L3mbtl3, Ptprk, Rnf146, Gm30698, Cenpw, Trmt11, Hint3, Ncoa7, Tpd52l1, Rnf217, Nkain2, Zup1,
Rwdd1, Dse, Tspyl1, Tspyl4, Gm26564, Nt5dc1, Hs3st5, Hdac2, Fyn, Slc60a2b, ENSMUSG00000097890, Slc60a2a, Gtf3c6, ENSMUSG00000065870, Snord3a, Cdk19, ENSMUSG00000038491, Ddo, Cd164, Cep57l1, Sesn1, Armc2, 1700016J18Rik, Afg1l, Snx3,
Ostm1, Sec63, Qrsl1, Rtn4ip1, Atg5, Popdc3, Gm15934, Hace1, Gm47379, Ascc3, Sim1, Rfx6, Gopc, Gm47580, Zfa-ps, Cep85l, Gm47641, Man1a, Gm16998, Tbc1d32, Gja1, Hsf2, 4930467K11Rik, Smpdl3a, Duxf4,
Gcc2, Lims1, Ranbp2, Septin10, Sowahc, Mcu, ENSMUSG00000071280, Micu1, Ddit4, Chst3, Psap, Cdh23, Slc29a3, Unc5b, Tbata, Adamts14, Prf1, Pald1, Eif4ebp2, Lrrc20, D830039M14Rik, Ppa1, Sar1a, ENSMUSG00000112581, Tysnd1,
Aifm2, Macroh2a2, Fam241b, Tacr2, Supv3l1, 4930507D05Rik, Vps26a, Ddx50, Ccar1, Slc25a16, Dna2, Rufy2, Hnrnph3, Pbld2, Atoh7, Herc4, Ctnna3, Gm47900, Reep3, Jmjd1c, Nrbf2, Zfp365, Tmem26, Rhobtb1, A930033H14Rik,
Ank3, Ccdc6, Slc16a9, Bicc1, Ube2d1, Cisd1, Ipmk, Bcr, Specc1l, Adora2a, Snrpd3, Gucd1, Cabin1, Derl3, Smarcb1, Mmp11, Chchd10, Zfp280b, Prmt2, Dip2a, Col18a1, Adarb1, Slx9, Ube2g2, Cfap410,
Pfkl, Gatd3a, Trappc10, Agpat3, ENSMUSG00000112641, Rrp1, Pdxk, ENSMUSG00000055704, ENSMUSG00000099247, Hacl2, Syde1, ENSMUSG00000112021, Slc1a6, Cimap1d, Tpgs1, Bsg, Gm25794, Palm, Ptbp1, E130317F20Rik, Gm17134, Arid3a, Tmem259, ENSMUSG00000095615, Arhgap45,
Gpx4, Cbarp, Cirbp, Efna2, Pwwp3a, Dazap1, Rps15, Apc2, Pcsk4, Reep6, Mex3d, Mbd3, ENSMUSG00000089228, Onecut3, Rexo1, Klf16, Csnk1g2, Btbd2, Mknk2, Mob3a, Izumo4, Ap3d1, Dot1l, Sf3a2, Plekhj1,
Oaz1, Sppl2b, Tmprss9, Slc39a3, Map2k2, Zbtb7a, Pias4, Apba3, Mrpl54, Mir3057, Pip5k1c, Mfsd12, Fzr1, Dohh, Nfic, Celf5, Ncln, Tle2, Gm15917, Zfp873, AU041133, Tdg, Glt8d2, Hcfc2, Nfyb,
Txnrd1, Gm4799, Washc4, Appl2, Nuak1, Gm47962, Ckap4, Tcp11l2, Polr3b, ENSMUSG00000097309, Ric8b, Fhl4, Tmem263, Cry1, Rtcb, Gm19989, Hsp90b1, Ttc41, ENSMUSG00000092686, ENSMUSG00000054027, Gm16268, Nup37, Parpbp, Dram1, Sycp3,
Chpt1, Arl1, Gm4925, Scyl2, 1500026H17Rik, Actr6, Ikbip, Apaf1, Slc25a3, Tmpo, Nedd1, Elk3, Lta4h, Snrpf, 4933408J17Rik, Ntn4, Metap2, Ndufa12, Tmcc3, Cep83, Cep83os, Cradd, Socs2, 5730420D15Rik, Mrpl42,
Ube2n, Nudt4, Eea1, Btg1, Ccer1, Atp2b1, Poc1b, Galnt4, Gm48768, Dusp6, Kitl, Cep290, Tmtc3, Gm15663, Ppp1r12a, Pawr, E2f7, Zdhhc17, Osbpl8, Nap1l1, Phlda1, Kcnc2, Atxn7l3b, ENSMUSG00000097185, Trhde,
ENSMUSG00000084865, Tmem19, Ptprr, Taf7l2, Kcnmb4os1, Kcnmb4, Kcnmb4os2, Cnot2, Gm31593, Lrrc10, ENSMUSG00000112242, Frs2, Yeats4, Gm48772, Cpsf6, Cpm, Slc35e3, Nup107, Rap1b, Saxo6, Dyrk2, Cand1, Hmga2, Gm38289, Msrb3,
ENSMUSG00000086522, Gns, Rassf3, Tbk1, Kics2, Rxylt1, Gm36208, Mirlet7i, ENSMUSG00000112237, Mon2, Usp15, ENSMUSG00000099088, Gm4129, Slc16a7, Gm47862, Lrig3, Mettl1, Eef1akmt3, Cdk4, Slc26a10, Arhgef25, Dtx3, F420014N23Rik, Pip4k2c, Dctn2,
Ddit3, ENSMUSG00000092384, LOC139637967, ENSMUSG00000098057, Inhbc, R3hdm2, Nxph4, Stat6, ENSMUSG00000040195, ENSMUSG00000087163, Myo1a, Naca, Ptges3, Baz2a, Gls2, Spryd4, Timeless, Cs, Mir6916, Pa2g4, Erbb3, Rps26, Rab5b, Cd63, Itga7,
Gm31793, Drg1, Pik3ip1, Rnf185, 8430429K09Rik, Tug1, Gal3st1, Rnf215, Lif, Mtmr3, Cabp7, Nefh, Ap1b1, Ewsr1, Rhbdd3, Kremen1, Znrf3, Xbp1, Urgcp, Ube2d-ps, Dbnl, Aebp1, Pold2, Ykt6, Nudcd3,
A730071L15Rik, Ogdh, Zmiz2, Ppia, ENSMUSG00000086839, Purb, Ccm2, Gm24000, Nacad, Tbrg4, Tns3, Hus1, Upp1, Vwc2, 4930512M02Rik, Fignl1, Egfr, Fbxo48, Eldr, Ppp3r1, Pno1, Dnaaf10, Etaa1, ENSMUSG00000086468, 8430419K02Rik,
Actr2, Cep68, Sertad2, Aftph, Lgalsl, Gm12037, Peli1, Otx1, Ehbp1, Tmem17, Gm12052, Zrsr1, Commd1, Commd1b, Cct4, Fam161a, ENSMUSG00000085665, Usp34, Ahsa2, 1700030C12Rik, Gm47279, Sanbr, Pus10, Pex13, Rel,
ENSMUSG00000085167, ENSMUSG00000032985, Fancl, Vrk2, ENSMUSG00000068314, Ccdc85a, Ppp4r3b, ENSMUSG00000086725, Cfap36, Prorsd1, ENSMUSG00000085165, Mtif2, Rps27a, Clhc1, Sptbn1, Gm8098, Acyp2, Psme4, Asb3, Erlec1, Stc2, Bod1, Cpeb4, Il9r, Snrnp25,
Rhbdf1, Nprl3, Hbq1a, Sh3pxd2b, Ubtd2, Stk10, Fbxw11, Npm1, Tlx3, Slit3, Mir218-2, Pank3, Fbll1, Mat2b, Nudcd2, Hmmr, Ccng1, Gabra1, Gabrb2, Pttg1, Slu7, Pwwp2a, Adra1b, Il12b, Ublcp1,
Rnf145, Thg1l, Sox30, Sft2d1rt, Adam19, Mir7239, ENSMUSG00000082250, Trim41, Trim7, Cdk2ap1rt, Zfp62, Cnot6, Gfpt2, Rasgef1c, Rnf130, Sqstm1, Mgat4b, Maml1, Rufy1, Zfp354c, Zfp2, Prop1, Zfp354a, Col23a1, Phykpl,
Hnrnpab, Nhp2, Rmnd5b, Sec24a, Sar1b, Jade2, Xtbd1, Ppp2ca, ENSMUSG00000093006, Skp1, Vdac1, Hspa4, Zcchc10, Uqcrq, Gm12212, Septin8, Kif3a, A430108G06Rik, Rad50, Irf1, Slc22a5, Slc22a21, Slc22a4, Acsl6, Fnip1,
Rapgef6, Cdc42se2, Lyrm7, Hint1, Tnip1, Anxa6, Gm2a, Slc36a1, G3bp1, ENSMUSG00000086020, Mfap3, Fam114a2, Larp1, Gm12247, Zfp672, ENSMUSG00000087347, Sh3bp5l, Zfp39, ENSMUSG00000086063, Btnl10, Rnf187, H2bc27, Trim17, H2ac25, H2bc26,
ENSMUSG00000106175, Trim11, 2310058D17Rik, Iba57, Guk1, Arf1, Wnt9a, ENSMUSG00000093572, Prss38, Gm15755, Snap47, Jmjd4, Zfp867, Zkscan17, 4933439C10Rik, Mprip, Cops3, Med9, Med9os, 4930412M03Rik, Srebf1, Gid4, Atpaf2, Llgl1, Dhrs7b,
Natd1, Map2k3, Map2k3os, Usp22, Aldh3a2, Slc47a1, Gm45605, B9d1, ENSMUSG00000060808, Sack1g, Ulk2, Akap10, Adora2b, Zswim7, Ttc19, Ncor1, Cenpv, Snord49b, Snord49a, 2410006H16Rik, Zfp287, Tvp23b, Hs3st3a1, Elac2, Map2k4,
Zkscan6, Gas7, Mfsd6l, Ndel1, Slc25a35, Ctc1, Aurkb, Borcs6, ENSMUSG00000072809, Tmem107, Vamp2, Per1, Gucy2e, Rnf227, Chd3, Tmem88, Efnb3, Trp53, Sox15, Eif4a1, Senp3, Tnfsf13os, Tnfsfm13, Tnfsf12, Polr2a,
Zbtb4, Nlgn2, Tmem256, Plscr3, Kctd11, Mir6924, Eif5a, ENSMUSG00000084251, Ctdnep1, Elp5, ENSMUSG00000105100, Gabarap, Phf23, Dvl2, Acadvl, Dlg4, Bcl6b, Pelp1, Gltpd2, Pld2, ENSMUSG00000072768, Pfn1, Gm12319, Kif1c, Inca1,
Zfp3, Rabep1, Rpain, Nup88, Dhx33, Derl2, Mis12, 4933427D14Rik, Gm57849, Txndc17, Fbxo39, Smtnl2, Spns2, Ube2g1, Ankfy1, Zzef1, Cyb5d2, Atp2a3, P2rx5, Tax1bp3, Emc6, Aspa, Gm49340, Spata22, Rap1gap2,
Ccdc92b, ENSMUSG00000093164, Cluh, Pafah1b1, Mnt, Tsr1, Srr, Smg6, Ovca2, Dph1, Rpa1, Smyd4, Mir22hg, Tlcd2, Prpf8, Slc43a2, ENSMUSG00000109715, Pitpna, Inpp5k, Myo1c, Ywhae, Glod4, Mrm3, Nxn, Timm22,
Abr, Gosr1, Slc6a4, Nsrp1, Mir423, Ankrd13b, Trp53i13, Abhd15, Taok1, Nufip2, Pipox, Sez6, Flot2, Fam222b, Tlcd1, Mir7653, Proca1, Supt6, Sdf2, Spag5, Aldoc, Pigs, Unc119, Slc13a2os, Slc46a1,
Sarm1, Poldip2, Vma12, Ift20, Tnfaip1, Tmem97, D11Bhm181e, Wsb1, Nf1, ENSMUSG00000084969, Mir193a, Suz12, Atad5, Tefm, Rnf135, Rhot1, Rhbdl3, 5730455P16Rik, Zfp207, Psmd11, Gm38577, Cct6b, Zfp830, Lig3, Gm11423,
Rad51d, Ap2b1, Mmp28, Hnf1b, Synrg, Dusp14, Aatf, Dhrs11, 4930502E09Rik, Ggnbp2, Myo19, Pigw, Usp32, Chct1, Appbp2, Appbp2os, Ppm1d, Bcas3, ENSMUSG00000069785, Tbx4, Med13, Rnft1, Tubd1, Rps6kb1, Ypel2,
Gdpd1, Gm11479, Smg8, Ska2, Trim37, Gm11491, Ppm1e, Hsf5, Supt4a, Mks1, Dynll2, Vezf1, ENSMUSG00000018378, Mrps23, Msi2, C030037D09Rik, Akap1, Scpep1, Trim25, Dgke, Mmd, Hlf, Cox11, Stxbp4, Tom1l1,
Utp18, Mbtd1, B230206L02Rik, Luc7l3, Ankrd40, Abcc3, Chad, Xylt2, Gm11542, Gm11541, Ppp1r9b, Dlx3, Dlx4os, Dlx4, Fam117a, Gm11521, Ngfr, Zfp652, Zfp652os, Phospho1, ENSMUSG00000085578, 4833417C18Rik, Igf2bp1, Gm29202, Ttll6,
Hoxb13, Hoxb9, Hoxb5, Skap1, ENSMUSG00000075586, Cbx1, Nfe2l1, Gm11532, Mrpl10, Lrrc46, Tbkbp1, Kpnb1, Npepps, Gm11592, Mrpl45, Socs7, Gm11611, Pip4k2b, Mir8102, Lasp1, Cacnb1, Gm11629, Rpl19, Fbxl20, Cdk12,
Ppp1r1b, Stard3, 1700003D09Rik, Erbb2, Gm12352, Ormdl3, Lrrc3c, Psmd3, ENSMUSG00000085955, Gm22059, Thra, Msl1, Rapgefl1, Rara, Gjd3, Smarce1, Krt10, Krt23, Krtap1-5, Krtap1-3, Krtap4-25, Krtap4-6, Krtap4-8, Krtap17-1, Acly,
Odad4, Cnp, Kat2a, Hcrt, Stat5b, Stat3, Cavin1, Atp6v0a1, Naglu, Coasy, Psmc3ip, Retreg3, Tubg1, Tubg2, Vps25, Wnk4, Psme3, Aarsd1, Rundc1, Gm27029, Ptges3l, Rpl27, Vat1, Rdm1, ENSMUSG00000065767,
ENSMUSG00000064702, ENSMUSG00000065251, ENSMUSG00000065944, Cfap97d1, Lsm12, Hdac5, Mir8101, Atxn7l3, Ubtf, Slc25a39, Gpatch8, Meioc, Ccdc43, Eftud2, Dnaaf19, Dcakd, Plcd3, Acbd4, Hexim1, Spata32, ENSMUSG00000085360, ENSMUSG00000085733, Plekhm1, Rprml, Gosr2,
C130046K22Rik, Wnt3, Nsf, Arf2, Cdc27, Myl4, ENSMUSG00000082706, Tlk2, ENSMUSG00000099681, Mrc2, Marchf10, Ace, Kcnh6, Strada, Ftsj3, Psmc5, Smarcd2, Ern1, Snord104, Gm22711, ENSMUSG00000105884, Polg2, Cep95, Ddx5, Smurf2,
ENSMUSG00000099125, Kpna2, 1810010H24Rik, Psmd12, Cacng4, ENSMUSG00000087184, Prkca, Cep112, Gm11670, Gna13, Gm11696, Wipi1, Abca5, Sox9, ENSMUSG00000087259, Mtnap1, Vcf1, Rpl38, Ttyh2, Gprc5c, Fdxr, Fads6, Hid1, Cdr2l, Mrpl58,
Kctd2, Atp5pd, Slc16a5, ENSMUSG00000085651, Sumo2, Gga3, Mrps7, Grb2, Myo15b, Smim5, Unk, Trim47, Trim65, Fbf1, Srp68, Galr2, Exoc7, Foxj1, Rnf157, Ubald2, Prpsap1, Sphk1, Sphkos, Ube2o, Snhg16,
St6galnac2, St6galnac1, Jmjd6, Mettl23, Mfsd11, Srsf2, Gm11731, Snhg20, ENSMUSG00000088529, Mir6516, Sec14l1, Septin9, Tnrc6c, Syngr2, Gm20708, Pgs1, Cyth1, Timp2, Cant1, Eif4a3, Nptx1, Gm11762, Rptor, Chmp6, Baiap2,
Gm11767, Tepsin, Ndufaf8, Bahcc1, Nploc4, Mcrip1, P4hb, Pcyt2, Notum, Aspscr1, Rac3, Dcxr, Dus1l, Ccdc57, Csnk1d, Tex19.2, Narf, Foxk2, Wdr45b, Rab40b, Mir7236, Tbcd, Qtgal, Metrnl, Rab10,
Asxl2, 1110002L01Rik, Dnmt3a, Efr3b, Dnajc27, Itsn2, Gm3625, Pfn4, Fam228b, Sf3b6, Wdcp, Ubxn2a, Atad2b, Klhl29, Gm18387, Gdf7, BC106175, Rhob, Pum2, Ttc32, 1700022H16Rik, Smc6, Gen1, Vsnl1, Ddx1,
Ntsr2, E2f6, Rock2, Slc66a3, Pdia6, ENSMUSG00000113093, Hpcal1, Gm49330, Gm9229, 5730507C01Rik, Gm49370, Gm40847, Gm48525, Gm48667, Iah1, Ywhaq, Gm4419, Gm19196, Grhl1, Klf11, Mboat2, 2900060N12Rik, Kidins220, ENSMUSG00000113774, Rnf144a,
Mir6538, Cmpk2, Rps7, Adi1, Pxdn, Alkal2, Dld, Cbll1, Slc26a4, Bcap29, Dus4l, Cog5, Hbp1, Prkar2b, Gm18726, Nampt, Sypl1, 4933406C10Rik, Atxn7l1, F730043M19Rik, Twist1, Snx13, Ahr, Gm48236, Bzw2,
Ankmy2, Crppa, ENSMUSG00000091007, Meox2, Arl4a, Arl4aos, Ifrd1, Gm7008, Mir1938, Dock4, Zfp277, Immp2l, Dnajb9, Mir5627, Pnpla8, Gm47096, Nova1, Prkd1, Scfd1, Strn3, Ap4s1, Hectd1, Heatr5a, Dtd2, Nubpl,
Npas3, Egln3, Sptssa, Eapp, Snx6, Cfl2, ENSMUSG00000113209, Baz1a, Gm20403, Mettl28, Srp54a, Srp54c, Gm2446, Nfkbia, Insm2, Ralgapa1, ENSMUSG00000046747, ENSMUSG00000092949, Brms1l, Mipol1, Prps1l3, Sstr1, Gemin2, Trappc6b, Pnn,
Mia2, ENSMUSG00000114078, Klhl28, Togaram1, Prpf39, Fancm, Gm47870, Lrr1, Mgat2, Rpl36al, Dnaaf2, 9330151L19Rik, Gm49383, Pole2, Gm47545, Klhdc1, Klhdc2, Nemf, Arf6, ENSMUSG00000052673, Vcpkmt, Sos2, Atl1, Map4k5, Sav1,
Nin, Abhd12b, Trim9, ENSMUSG00000112945, Tmx1, Gm46355, Actr10, Psma3, Timm9, 2700049A03Rik, Dact1, Daam1, Gpr135, Jkamp, L3hypdh, Rtn1, Lrrc9, Ppm1a, 4930447C04Rik, Gm26709, Six4, Trmt5, Slc38a6, Prkch, Snapc1,
Kcnh5, Rhoj, Ppp2r5e, Wdr89, Sgpp1, Syne2, ENSMUSG00000046580, Esr2, Mthfd1, Gm47525, Zbtb1, Zbtb25, Sptb, Rab15, Fntb, Fut8, ENSMUSG00000112150, Gphn, Gm48226, Pals1, Tmem229b, Plekhh1, Arg2, Vti1b, Zfp36l1,
ENSMUSG00000112545, ENSMUSG00000097729, Actn1, Gm47766, Gm30025, Exd2, Gm47852, Erh, Slc39a9, ENSMUSG00000044062, Plekhd1, Smoc1, S2bpcox16, Synj2bp, Gm17191, ENSMUSG00000091947, Ttc9, Map3k9, ENSMUSG00000113303, Sipa1l1, Gm48242, Psen1, Numb, Riox1, Gm26571,
Pnma1, Mideas, Entpd5, Bbof1, Rnf113a2, Abcd4, Fcf1, Arel1, Ylpm1, Dlst, Eif2b2, Mlh3, Acyp1, Zc2hc1c, Tmed10, Gm47819, Fos, Jdp2, Gm47863, Ttll5, Erg28, Tgfb3, Gm48008, Gpatch2l, Irf2bpl,
Cipc, Zdhhc22, Tmed8, Samd15, Ahsa1, Vipas39, ENSMUSG00000106561, Sptlc2, Slirp, ENSMUSG00000079036, Cep128, Gtf2a1, Sel1l, Galc, Gm47439, Kcnk10, Gm47346, Spata7, Eml5, Foxn3, Gm26839, Efcab11, Tdp1, Kcnk13, Psmc1,
Gm10433, Gm48296, Calm1, Ttc7b, Rps6ka5, Ppp4r3a, D130020L05Rik, Fbln5, Trip11, ENSMUSG00000093579, Rin3, Lgmn, Golga5, Lyset, Moap1, Btbd7, Unc79, Gm45777, Otub2, Dicer1, Glrx5, ENSMUSG00000113722, Bdkrb2, Atg2b, Gskip,
Papola, Vrk1, Ccnk, Setd3, Ccdc85c, Hhipl1, Evl, Gm16596, Yy1, Gm34220, Slc25a29, Mir345, Wars1, Wdr25, Begain, Dlk1, ENSMUSG00000113512, Ppp2r5c, ENSMUSG00000113361, Dync1h1, Gm35558, Hsp90aa1, Wdr20, Mok, 4921507G05Rik,
Zfp839, Tecpr2, Cinp, Ankrd9, Rcor1, Cdc42bpb, Eif5, Mark3, 2810029C07Rik, Trmt61a, Coa8, Bag5, Klc1, Ppp1r13b, Inf2, Akt1, ENSMUSG00000103898, ENSMUSG00000113830, Brf1, 9230104M06Rik, Pacs2, Tex22, Crip2, Tmem121, Ighv2-2,
ENSMUSG00000096670, Ighv10-2, Zfp386, Vipr2, Dync2i1, Esyt2, Ncapg2, Cdca7l, ENSMUSG00000092720, Tmem196, Gm48838, Tasor2, Asb13, Net1, Klf6, Pitrm1, Gm48251, Idi1, Gm48574, Larp4b, Dip2c, Zmynd11, Ryr2, Actn2, Ero1b,
Gpr137b-ps, Gpr137b, Lyst, Gm47882, B3galnt2, Ggps1, Arid4b, Gm48027, Hecw1, Gli3, ENSMUSG00000097806, Mplkip, Sugct, Cdk13, Rala, ENSMUSG00000113528, Yae1d1, Gm48778, Amph, Epdr1, ENSMUSG00000050243, Trim27, Zscan12, Zkscan3, Zkscan8,
H4c11, H4c12, Zfp322a, H3c8, H3c7, H4c6, H1f4, Hfe, H1f2, H3c3, H2bc3, H2ac5-ps, ENSMUSG00000106595, H4c1, H2bc1, H2ac1, ENSMUSG00000105874, Carmil1, Gmnn, BC005537, Acot13, Tdp2, D130043K22Rik, Aldh5a1, ENSMUSG00000086448,
Mrs2, Dcdc2a, Sox4, Cdkal1, E2f3, Mboat1, Dusp22, Exoc2, ENSMUSG00000056257, ENSMUSG00000087276, Foxf2, 1700018A04Rik, ENSMUSG00000098266, Gmds, ENSMUSG00000113965, Wrnip1, Nqo2, Ripk1, Serpinb6a, Bphl, Tubb2a, Pxdc1, Prpf4b, ENSMUSG00000113170, Gm48706,
Rpp40, Gm48746, Fars2, Lyrm4, ENSMUSG00000114708, Nrn1, Rreb1, Ssr1, Dsp, ENSMUSG00000103789, Txndc5, ENSMUSG00000114638, Eef1e1, Slc35b3, ENSMUSG00000096932, Gm9979, Gm47061, Tfap2a, Pak1ip1, A730081D07Rik, Smim13, Tmem170b, ENSMUSG00000100071, Hivep1, Tbc1d7,
Mcur1, Cd83, Mylip, Gmpr, Rbm24, Fam8a1, Nup153, Kif13a, Tpmt, Kdm1b, Dek, ENSMUSG00000114681, Id4, A330033J07Rik, ENSMUSG00000097375, Ptpdc1, Phf2, ENSMUSG00000086889, Ninj1, Card19, Bicd2, Fbxw17, Spin1, Shc3, Cks2,
Gadd45g, Auh, Nfil3, Gm2762, Msx2, Hrh2, Gm48623, Thoc3, Simc1, Arl10, Higd2a, Nop16, Faf2, Rnf44, Gprin1, Sncb, Unc5a, Uimc1, Zfp346, Fgfr4, Nsd1, Rab24, Grk6, Dbn1, Pdlim7,
Fam193b, Tmed9, B4galt7, B230219D22Rik, Pcbd2, Macroh2a1, Cxcl14, Gm17878, Fbxl21, Tgfbi, Smad5, ENSMUSG00000098328, ENSMUSG00000098614, ENSMUSG00000098732, Spock1, Hnrnpa0, Idnk, Gm48295, Ubqln1, Gkap1, Hnrnpk, Rmi1, ENSMUSG00000021557, ENSMUSG00000114526, Naa35,
Golm1, Gm46419, Gas1, Gm48488, Gm47602, Fancc, Ptch1, Ercc6l2, Slc35d2, Zfp367, Gm47513, Habp4, Cdc14b, 1810034E14Rik, Prxl2c, Ctsl, Prss47, Slc71a2, ENSMUSG00000110393, Gm47250, Gm10775, Zfp369, Zfp708, Zfp759, Gm17039,
Gm28044, Zfp953, Zfp729b, Zfp729a, ENSMUSG00000114923, Fastkd3, Mtrr, Cfap90, Adcy2, ENSMUSG00000113121, Gm48593, Tent4a, Srd5a1, Nsun2, Gm36529, Irx4, Ndufs6, Mrpl36, Lpcat1, Clptm1l, Tert, Slc12a7, Nkd2, Trip13, Brd9,
Cep72, Sdha, Ccdc127, Gm47435, Erap1, Cast, Ell2, ENSMUSG00000114125, Rhobtb3, Rfesd, Arsk, Skic3, Slf1, 2210408I21Rik, Arb2a, Nr2f1, Arrdc3, 9330111N05Rik, Gm4211, Lysmd3, Cetn3, ENSMUSG00000097793, Ccnh, Rasa1, Cox7c,
Edil3, Tmem167, Xrcc4, Atg10, Ssbp2, Acot12, 4833422C13Rik, Zcchc9, Msh3, Dhfr, Zfyve16, Serinc5, Thbs4, Mtx3, Tent2, Homer1, Arsb, Gm47210, Lhfpl2, Scamp1, Ap3b1, Gm9776, Tbca, Zbed3, F2r,
Iqgap2, Poc5, Ankdd1b, Polk, Cert1, Gm48133, Hmgcr, Gcnt4, Fam169a, Arhgef28, Ankra2, Utp15, Ptcd2, Mrps27, Map1b, Gm26559, Cartpt, Mccc2, Serf1, ENSMUSG00000097022, Rad17, ENSMUSG00000052293, ENSMUSG00000078941, Cdk7, Kdg4,
Cenph, Ccnb1, Pik3r1, Srek1, Erbin, Nln, Sgtb, Trappc13, Trim23, Shld3, Ppwd1, Cenpk, Cwc27, Srek1ip1, ENSMUSG00000042590, Dimt1, Kif2a, 3830408C21Rik, Smim15, Ercc8, Ndufaf2, Elovl7, Pde4d, Mir1904, Plk2,
Gpbp1, Gm15287, Map3k1, Il6st, Ddx4, Plpp1, Mtrex, Dhx29, Ccno, Mir449c, Cdc20b, Snx18, Arl15, Fst, Gm47040, Mocs2, Itga2, Itga1, Gm49395, Parp8, Emb, Gm17509, Hcn1, Mrps30, ENSMUSG00000097411,
Fgf10, ENSMUSG00000086709, Paip1, Hmgcs1, Zbtb35, ENSMUSG00000094634, Gm3739, Dnase1l3, Abhd6, Rpp14, Pxk, Pdhb, Cep15, Gm49355, Cadps, Gm5087, Synpr, Gm11100, Thoc7, Psmd6, Slc4a7, Gm47794, Ngly1, Gm48163, Thrb,
Nr1d2, Rpl15, Nkiras1, Ube2e1, Ube2e2, Gm48781, Gm2237, Gng2, Saysd1, Kcnk5, Dnajc9, Ppp3cb, 1810062O18Rik, Usp54, ENSMUSG00000099966, Sec24c, Pofut4, Chchd1, ENSMUSG00000097577, Zswim8, Camk2g, Gm30108, Vcl, Dusp13b, ENSMUSG00000084940,
Samd8, Vdac2, Comtd1, A430057M04Rik, Dlg5, Rps24, Gm26660, Zmiz1, Gm47920, Ppif, Zcchc24, Anxa11, Slmap, Dennd6a, Arf4, ENSMUSG00000090861, Appl1, Il17rd, Tasor, Ccdc66, Gm18760, Dcp1a, Tkt, Prkcd, Rft1,
Sfmbt1, Nek4, Glt8d1, Spcs1, ENSMUSG00000077797, Gm24916, Pbrm1, Gnl3, Uqcc5, Bap1, Phf7, Capn7, Sh3bp5, Mettl6, Hacl1, Btd, Gm49387, Ankrd28, Dph3, Oxnad1, Ncoa4, Timm23, Parg, Vstm4, Mapk8,
Gm49201, Glud1, Shld2, Bmpr1a, Gm17110, Wapl, ENSMUSG00000115007, Grid1, Gm19129, Ccser2, Ghitm, Tspan14, Txndc16, Gpr137c, Psmc6, Styx, Gnpnat1, ENSMUSG00000088769, Fermt2, Ddhd1, Mir5131, Gm15222, Gmfb, Cgrrf1, ENSMUSG00000061510,
Gch1, Wdhd1, Socs4, Gm49150, Mapk1ip1l, ENSMUSG00000114977, Ktn1, ENSMUSG00000021846, ENSMUSG00000087756, Ap5m1, Exoc5, Naa30, Parp2, Rpph1, Mettl17, Supt16, ENSMUSG00000097533, ENSMUSG00000076760, Trav3-4, Oxa1l, Mrpl52, Mmp14, ENSMUSG00000096030, Lrp10, ENSMUSG00000115767,
Rem2, Haus4, Acin1, 1700123O20Rik, Ppp1r3e, Efs, Cmtm5, Ngdn, Jph4, Emc9, Rnf31, Psme2, Tm9sf1, Gm49747, Gmpr2, Nedd8, Tinf2, Gm49067, Ripk3, Cpap, Mphosph8, Btf3-ps18, Pspc1, Zmym5, 2410022M11Rik,
Zmym2, Gm8971, Ift88, Xpo4, Lats2, Gm49361, Sap18, Mir3077, Ska3, Mrpl57, Zdhhc20, Micu2, ENSMUSG00000097303, Cab39l, Setdb2, Cdadc1, Shisa2, Nup58, Amer2, Sacs, Ebpl, Kpna3, Spryd7, Trim13, Dleu2,
ENSMUSG00000097997, ENSMUSG00000098626, ENSMUSG00000102151, Gm37820, Rnaseh2b, Ints6, Fdft1, Gata4, Mtmr9, Xkr6, ENSMUSG00000087652, Kif13b, Fzd3, Zfp395, Gm48449, Ccdc25, Trim35, 1700001G11Rik, ENSMUSG00000057913, Dpysl2, Gm5464, Bnip3l, Ppp2r2a, Kctd9, Cdca2,
R3hcc1, Chmp7, Tnfrsf10b, Rhobtb2, Bin3, 9930012K11Rik, Ppp3cc, Lgi3, Nudt18, Fhip2b, Xpo7, Rcbtb2, Itm2b, Sucla2, Esd, Lrch1, Rubcnl, Cog3, Slc25a30, Tpt1, Gm4285, Gtf2f2, Tsc22d1, Serp2, Ccdc122,
Lacc1, Dnajc15, Tnfsf11, Akap11, Dgkh, Vwa8, Rgcc, Kbtbd7, Gm9748, Diaph3, Tdrd3, Pibf1, Dis3, Klf5, Uchl3, Lmo7, ENSMUSG00000053821, ENSMUSG00000088971, Mir5130, Kctd12, Cln5, Pou4f1, Obi1, ENSMUSG00000115548, Spry2,
Slitrk5, Gpc6, Dzip1, Dnajc3, Uggt2, Gm16835, Ipo5, Stk24, Dock9, Tm9sf2, ENSMUSG00000085615, Clybl, Zic2, 2610035F20Rik, ENSMUSG00000075465, Pcca, Ggact, 4930594M22Rik, Fgf14, Ghr, Fbxo4, Rimoc1, Gm2093, Ttc33, ENSMUSG00000087532,
Dab2, Rictor, Osmr, Lifr, Egflam, Gm16029, Cplane1, Nipbl, Nadk2, Lmbrd2, Skp2, Spef2, Dnajc21, Brix1, Rad1, C1qtnf3, Amacr, Npr3, Sub1, Zfr, Gm49240, Mtmr12, Golph3, 1810049J17Rik, Pdzd2,
Drosha, 6030458C11Rik, Gm49685, Basp1, Retreg1, Marchf11, Fbxl7, Otulin, Otulinl, Dap, Ropn1l, Gm49208, Marchf6, Cct5, Atpsckmt, Sema5a, Snhg18, Gm32618, Sdc2, Cpq, Tspyl5, Stk3, Osr2, Vps13b, Cox6c,
Fbxo43, Spag1, Ankrd46, Snx31, Pabpc1, Gm34529, Zfp706, Gm26766, ENSMUSG00000097679, Klf10, Azin1, Gm49077, Fzd6, ENSMUSG00000097875, Cthrc1, Slc25a32, Dcaf13, Rims2, Dpys, Lrp12, Zfpm2, ENSMUSG00000097232, Angpt1, ENSMUSG00000097805, Rspo2,
Eif3e, Eny2, Nudcd1, Sybu, Csmd3, Trps1, Mir1907, Eif3h, Utp23, Rad21, Aard, Med30, Tnfrsf11b, Gm26684, Taf2, Dscc1, Mtbp, Mrpl13, Has2os, Derl1, Tbc1d31, Atad2, Ntaq1, Fbxo32, Gm15943,
Fam91a1, Tmem65, Rnf139, Gm49356, Ndufb9, Tatdn1, Sqle, Washc5, Nsmce2, Trib1, Lratd2, ENSMUSG00000097493, ENSMUSG00000116498, Myc, Pvt1, ENSMUSG00000098998, Cyrib, ENSMUSG00000115169, Adcy8, Efr3a, Kcnq3, Phf20l1, Ndrg1, ENSMUSG00000091412, Zfat,
ENSMUSG00000093387, Khdrbs3, Gm5217, Fam135b, Peg13, Trappc9, Chrac1, Ago2, Ptk2, Gm49066, Gm10362, Dennd3, Mroh5, Adgrb1, ENSMUSG00000093340, Them6, Ly6e, ENSMUSG00000099034, Rhpn1, Eef1d, Tigd5, Zfp623, Zfp707, ENSMUSG00000116120, Ccdc166,
ENSMUSG00000089396, Scrib, Puf60, Nrbp2, Grina, Spatc1, ENSMUSG00000092920, ENSMUSG00000115946, Gpaa1, Sharpin, Maf1, Hgh1, Mroh1, Hsf1, Bop1, Catsperq, Adck5, Vps28, Tonsl, Zftraf1, Foxh1, Lrrc14, Recql4, Lrrc24, Zfp251,
Zfp7, Gm49527, Commd5, 1110038F14Rik, Gm35933, Mb, Apol6, Rbfox2, Apol7e, Myh9, Gm22107, Txn2, Foxred2, Eif3d, ENSMUSG00000099059, Mpst, Kctd17, Gm49490, ENSMUSG00000068226, Elfn2, Cdc42ep1, Gga1, Sh3bp1, Gm49510, Nol12,
H1f0, Gm49544, Gcat, Ankrd54, Eif3l, Micall1, Polr2f, 1700088E04Rik, Sox10, Pick1, Gm49486, Pla2g6, Maff, Tmem184b, Csnk1e, Kdelr3, Ddx17, Dmc1, Josd1, Gtpbp1, Sun2, Gm16576, Cbx6, Npcd, Apobec3,
Cbx7, Rpl3, ENSMUSG00000105167, Mgat3, Mief1, Atf4, Rps19bp1, Tnrc6b, Gm49512, Sgsm3, Mrtfa, 4930483J18Rik, Xpnpep3, St13, Rbx1, Rangap1, Tef, Gm17597, Tob2, Gm49476, Polr3h, Xrcc6, Desi1, Snu13, Mei1,
Ccdc134, Srebf2, Cenpm, Smim45, Septin3, Wbp2nl, Smdt1, Naga, Tcf20, Serhl, Poldip3, Rnu12, Arfgap3, Pacsin2, Bik, Mcat, Tspo, Ttll12, Mpped1, Parvb, Shisal1, Rtl6, Prr5, Arhgap8, Gm20556,
Phf21b, Nup50, 5031439G07Rik, Upk3a, Atxn10, Gm4825, Gm49539, Gtse1, Celsr1, Gramd4, ENSMUSG00000086424, Cerk, Tbc1d22a, Zdhhc25, Brd1, Zbed4, Creld2, Alg12, Pim3, ENSMUSG00000093394, Mov10l1, Panx2, Trabd, 1810021B22Rik, Tubgcp6,
Hdac10, Mapk12, Plxnb2, Ppp6r2, Sbf1, Ncaph2, Lmf2, Klhdc7b, Syce3, Chkb, ENSMUSG00000079242, Gm44502, C230037L18Rik, ENSMUSG00000118456, Rabl2, Syt10, Cpne8, Kif21a, Redic1, Lrrk2, Cntn1, Gxylt1, Yaf2, Zcrb1, Pphln1,
Pus7l, Irak4, Twf1, Tmem117, Ano6, ENSMUSG00000097643, 4833422M21Rik, Slc38a1, Gm38144, Slc38a4, Pced1b, Amigo2, Rpap3, Hdac7, Col2a1, Pfkm, Senp1, ENSMUSG00000097150, Asb8, Ccdc184, H1f7, Kansl2, ENSMUSG00000091050, Spmip11, Ddx23,
Wnt10b, Ddn, ENSMUSG00000097414, Kmt2d, Rhebl1, Tuba1b, ENSMUSG00000116223, Tuba1a, Gm49450, C1ql4, Spats2, Tmbim6, Nckap5l, Bcdin3d, Faim2, Racgap1, Asic1, Smarcd1, Gm17349, ENSMUSG00000115938, Cers5, Gm25897, Lima1, Gm49494, Larp4,
ENSMUSG00000100084, Dip2b, Atf1, Slc11a2, Gm5475, Tfcp2, Pou6f1, Gm49492, Dazap2, ENSMUSG00000097093, Cela1, Tmdd1, Fignl2, Acvr1b, Tamalin, A330009N23Rik, Krt80, Mir1941, Krt81, Gm49501, Krt82, Krt5, Krt79, Krt78, Krt8,
Gm36026, Eif4b, Spryd3, Zfp740, Rarg, Gm9918, Espl1, Gm49479, Myg1, Sp1, Map3k12, ENSMUSG00000052414, Hoxc13, Hoxc11, Mir615, D930007P13Rik, Cbx5, Hnrnpa1, Nfe2, Itga5, Ppp1r1a, Zfp263, Zfp597, Naa60, Gm20695,
Trap1, Crebbp, Adcy9, Vasn, Nmral1, Ubald1, Mgrn1, Glyr1, Ubn1, Ppl, Sec14l5, Alg1, ENSMUSG00000087168, Eef2kmt, Gm41414, ENSMUSG00000008658, Mettl22, Pmm2, Tmem186, Litafd, Usp7, Hapstr1, Grin2a, Atf7ip2, ENSMUSG00000093251,
Emp2, Nubp1, Ciita, Litaf, Snn, Gspt1, Mir1945, Cpped1, Ercc4, Mrtfb, Parn, Bfar, Pphln1-ps1, Rrn3, Ntan1, ENSMUSG00000099314, Mpv17l, Pdxdc1, Nde1, Marf1, Myh11, Abcc1, Clxn, Ube2v2, Prkdc,
Mcm4, Mzt2, Cebpd, Spidr, Yars2, Top3b, Ypel1, 2610318N02Rik, Mir130b, Mir301b, Ube2l3, Hic2, Gm49573, Snap29, Pi4ka, Crkl, Aifm3, Lztr1, Thap7, Gm49785, Klhl22, Scarf2, Fam246a, Dgcr2, Gm20518,
AA914427, Slc25a1, Ranbp1, Trmt2a, Dgcr8, Arvcf, Comt, Txnrd2, Tbx1, Gp1bb, Septin5, Gm49601, Cdc45, Ufd1, Hira, Mrpl40, Yeats2, Eif2b5, Camk2n2, Eif4g1, ENSMUSG00000077239, Chrd, Ephb3, Magef1, Vps8,
Tmem41a, Senp2, Igf2bp2, Tra2b, Etv5, Dnajb11, Tbccd1, St6gal1, BC106179, Sst, Bcl6, Gm37419, Lpp, A230028O05Rik, Il1rap, Ccdc50, 4632428C04Rik, Hes1, Atp13a3, Gm49757, Gm49756, Acap2, Ppp1r2, Bdh1, Gm15743,
Dlg1, Pak2, Pigx, Cep19, Wdr53, Fbxo45, Rnf168, Ubxn7, Dynlt2b, Tnk2os, Iqcg, Rpl35a, Lmln, Osbpl11, Snx4, Zfp148, 1700007L15Rik, Sec22a, Pdia5, Hspbap1, Fam162a, Mix23, Eaf2, Golgb1, Gm49599,
Polq, Lrrc58, Gsk3b, Popdc2, Adprh, ENSMUSG00000097576, Poglut1, Arhgap31, 4932412D23Rik, Gramd1c, Naa50, Spice1, BC016579, Nectin3, Gm8670, Bbx, Cblb, Nfkbiz, Nxpe3, Pcnp, Lnp1, Tomm70a, Filip1l, Cmss1, Dcbld2,
ENSMUSG00000086827, St3gal6, Cpox, Cldnd1, Arl6, 4930547E14Rik, Epha6, ENSMUSG00000089685, Nsun3, Arl13b, Pros1, Epha3, 4930453N24Rik, Zfp654, Cggbp1, Chmp2b, Vgll3, Gbe1, Hspa13, Usp25, Btg3, Mir155hg, Gabpa, Atp5pf, Adamts1
